Organism: Homo sapiens
Source: DisGeNET, all sources
Class: Disease or Syndrome

Score below 0.1, mostly text-mined (10):
FOLH1, GOLGA4, CXCL1, CXCL8, NT5E, S100A8, CXCL6, CXCL5, TUBGCP2, AICDA

Disease: Peritonsillar Abscess
UMLS: C0031157
